Relations of Homo sapiens IRF2BPL in MSigDB transcription factor motif sets, through Pathway Commons

IRF2BPL has its expression controlled by AHR; ATF1; ATF2; ATF3; ATF4; CREB1; E4F1; EGR1; EGR2; EGR3; ESR1; ESRRA; GABPA; GABPB2; HIF1A; HSF1; HSF2; JUN; MAX; MAZ; MYC; NF1; NHLH1; NRF1; PAX4.
IRF2BPL has its expression controlled by REPIN1; SP1; SP3; SPI1; SREBF1; TCF3; TFAP4; ZEB1.